# negative regulation of non-membrane spanning protein tyrosine kinase activity (GO:1903996)

Organism: Mus musculus
Source: miEAA, GO Annotations indirect mature

microRNAs (1):
mmu-miR-297a-5p
